# KLF13

Organism: Homo sapiens
Source: miEAA, miRTarBase mature

microRNAs (106):
hsa-miR-3194-5p hsa-miR-4467 hsa-miR-6128 hsa-miR-98-5p hsa-miR-3670 hsa-miR-4739 hsa-miR-6501-3p hsa-miR-892c-5p hsa-miR-4663 hsa-miR-6836-5p hsa-miR-3163 hsa-miR-302d-3p hsa-miR-766-5p hsa-miR-7113-5p hsa-miR-4329 hsa-miR-2392 hsa-miR-6808-5p hsa-miR-125b-5p hsa-miR-4747-5p hsa-miR-6769b-5p hsa-miR-6761-5p hsa-miR-4446-3p hsa-miR-7106-5p hsa-miR-6165 hsa-miR-18b-3p
hsa-miR-1266-5p hsa-miR-4656 hsa-miR-148a-5p hsa-miR-5196-5p hsa-miR-9500 hsa-miR-7150 hsa-miR-4509 hsa-miR-2114-3p hsa-miR-4452 hsa-miR-378a-5p hsa-miR-4722-5p hsa-miR-6769a-5p hsa-miR-6726-3p hsa-miR-6124 hsa-miR-668-5p hsa-miR-6869-5p hsa-miR-541-3p hsa-miR-335-5p hsa-miR-539-5p hsa-miR-8077 hsa-miR-548az-5p hsa-miR-1257 hsa-miR-548t-5p hsa-miR-372-3p hsa-miR-6893-5p
hsa-miR-4756-5p hsa-miR-6132 hsa-miR-4685-5p hsa-miR-6858-3p hsa-miR-1-3p hsa-miR-8066 hsa-miR-4324 hsa-miR-7515 hsa-miR-613 hsa-miR-4435 hsa-miR-4763-3p hsa-miR-4768-5p hsa-miR-6823-3p hsa-miR-92a-2-5p hsa-miR-1289 hsa-miR-1200 hsa-miR-3190-5p hsa-miR-19a-3p hsa-miR-4736 hsa-miR-31-5p hsa-miR-940 hsa-miR-4755-5p hsa-miR-4518 hsa-miR-193a-5p hsa-miR-206
hsa-miR-619-3p hsa-miR-2117 hsa-miR-544b hsa-miR-19b-3p hsa-miR-4524a-3p hsa-miR-520d-5p hsa-miR-765 hsa-miR-3614-3p hsa-miR-125a-5p hsa-miR-4768-3p hsa-miR-6867-5p hsa-miR-630 hsa-miR-1207-5p hsa-miR-6793-3p hsa-miR-4433a-3p hsa-miR-3664-3p hsa-miR-6833-3p hsa-miR-524-5p hsa-miR-4251 hsa-miR-6837-5p hsa-miR-7851-3p hsa-miR-1321 hsa-miR-1249-3p hsa-miR-654-5p hsa-miR-3662
hsa-miR-4438 hsa-miR-556-3p hsa-miR-490-3p hsa-miR-4695-5p hsa-miR-506-5p hsa-miR-6504-3p
